Relations of Homo sapiens LIMS4 in curated interaction databases, through Pathway Commons

LIMS4 interacts with ARID5A (IntAct/BioGRID) [PMID 32296183]; BCL6 (IntAct/BioGRID) [PMID 25416956, 32296183]; BTF3 (BioGRID) [PMID 33644029]; C10orf55 (IntAct/BioGRID) [PMID 32296183]; CRX (IntAct/BioGRID) [PMID 32296183]; FAM219A (IntAct/BioGRID) [PMID 32296183]; GMCL2 (IntAct/BioGRID) [PMID 25416956]; KLHDC7B (IntAct/BioGRID) [PMID 32296183]; KRTAP11-1 (IntAct/BioGRID) [PMID 32296183]; RUSC1 (IntAct/BioGRID) [PMID 32296183]; TRIM49C (IntAct/BioGRID) [PMID 32296183]; TRIM67 (BioGRID) [PMID 36215168]; YPEL3 (BioGRID) [PMID 32296183].